Structure: nervous system (part 4 of 4)
Species: Mus musculus
Database: Alliance of Genome Resources curated wild-type expression
Identifier: EMAPA:16469
Parent terms: is a organ system
Child terms with annotated genes: central nervous system (11999); peripheral nervous system (4650); tail nervous system (176); cranial nerve (1591); neural crest (217); nerve (1771); ganglion (4559); neuroendocrine gland (13); glymphatic system (1)
Aspect: anatomical structure
Further genes annotated only to more specific terms: 9858

Genes expressed here, continued:
- Prkar1b: (TS22, RNA in situ) PMID:14681479
- Prkar2a: (TS24, RNA in situ) PMID:15226823
- Prkca: (TS22, RNA in situ) PMID:14681479
- Prkcz: (TS22, RNA in situ) PMID:14681479
- Prkd3: (TS22, RNA in situ) PMID:14681479
- Prkn: (TS22, RNA in situ) PMID:14681479; (TS24, immunohistochemistry) PMID:11675120; 1 more
- Prmt2: (TS22, RNA in situ) PMID:14681479
- Prnp: (TS16, immunohistochemistry) PMID:17504807
- Prodh2: (TS22, RNA in situ) PMID:14681479
- Prom1: (TS14, immunohistochemistry) PMID:9356465; (TS16, immunohistochemistry) PMID:9356465
- Prpf40a: (TS22, RNA in situ) PMID:14681479
- Prrx1: (TS22, RNA in situ) PMID:14681479
- Prrx2: (TS22, RNA in situ) PMID:14681479
- Prune1: (TS22, RNA in situ) PMID:14681479
- Prune2: (TS22, RNA in situ) PMID:14681479
- Psap: (TS22, RNA in situ) PMID:14681479
- Psat1: (TS22, RNA in situ) PMID:14681479
- Psmc3: (TS22, RNA in situ) PMID:14681479
- Psph: (TS22, RNA in situ) PMID:14681479
- Ptbp2: (TS22, RNA in situ) PMID:14681479
- Ptdss1: (TS22, RNA in situ) PMID:14681479
- Ptdss2 (phosphatidylserine synthase 2): (TS22, RNA in situ) PMID:14681479
- Pten: (TS22, RNA in situ) PMID:14681479
- Ptgds: (TS22, RNA in situ) PMID:14681479
- Ptges: (TS22, RNA in situ) PMID:14681479
- Ptges2: (TS22, RNA in situ) PMID:14681479
- Ptgis: (TS22, RNA in situ) PMID:14681479
- Ptgs1: (TS22, RNA in situ) PMID:14681479
- Ptgs2: (TS22, RNA in situ) PMID:14681479
- Ptprd: (TS22, RNA in situ) PMID:14681479
- Ptprm: (TS23, RNA in situ) PMID:21267068; (TS22, RNA in situ) PMID:14681479
- Ptprn2: (TS21, RNA in situ) PMID:8681804; (TS23, RNA in situ) PMID:8681804; 3 more
- Ptprt (protein tyrosine phosphatase receptor type T): (TS22, RNA in situ) PMID:14681479
- Ptpru: (TS22, RNA in situ) PMID:14681479
- Pts: (TS22, RNA in situ) PMID:14681479
- Pttg1ip: (TS22, RNA in situ) PMID:14681479
- Pura: (TS22, RNA in situ) PMID:14681479
- Pvalb: (TS22, RNA in situ) PMID:14681479
- Pycr1: (TS22, RNA in situ) PMID:14681479
- Pycr2: (TS22, RNA in situ) PMID:14681479
- Pygb: (TS22, RNA in situ) PMID:14681479
- Pygl: (TS22, RNA in situ) PMID:14681479
- Qars1: (TS22, RNA in situ) PMID:14681479
- Qdpr: (TS22, RNA in situ) PMID:14681479
- Qpct: (TS22, RNA in situ) PMID:14681479
- Qrfprl: (TS22, RNA in situ) PMID:14681479
- Qsox1: (TS21, immunohistochemistry) PMID:18034316; (TS24, immunohistochemistry) PMID:18034316; 1 more
- Qtrt1: (TS22, RNA in situ) PMID:14681479
- Rad21 (RAD21 cohesin complex component): (TS22, RNA in situ) PMID:14681479
- Rad54b: (TS22, RNA in situ) PMID:14681479
- Ralgds: (TS24, RNA in situ) PMID:15226823
- Rara: (TS22, RNA in situ) PMID:14681479
- Rars1: (TS22, RNA in situ) PMID:14681479
- Rars2 (arginyl-tRNA synthetase 2, mitochondrial): (TS22, RNA in situ) PMID:14681479
- Rasgrf1: (TS22, RNA in situ) PMID:14681479
- Rasip1: (TS23, RNA in situ) PMID:21267068
- Rax: (TS22, RNA in situ) PMID:14681479
- Rb1: (TS23, RNA in situ) PMID:9150384; (TS20, RNA in situ) PMID:9150384; 4 more
- Rb1cc1 (RB1-inducible coiled-coil 1): (TS19, immunohistochemistry) PMID:15375585; (TS25, immunohistochemistry) PMID:15375585
- Rbfox3: (TS15, immunohistochemistry) PMID:1483388
- Rbm11: (TS22, RNA in situ) PMID:14681479
- Rbm4: (TS22, RNA in situ) PMID:14681479
- Rcan1: (TS22, RNA in situ) PMID:14681479; (TS28, RNA in situ) PMID:11231093
- Rdh10 (retinol dehydrogenase 10 (all-trans)): (TS22, RNA in situ) PMID:14681479
- Rdh13: (TS22, RNA in situ) PMID:14681479
- Rdh5: (TS22, RNA in situ) PMID:14681479
- Rec8 (REC8 meiotic recombination protein): (TS22, RNA in situ) PMID:14681479
- Recql4: (TS22, RNA in situ) PMID:14681479
- Reln: (TS22, RNA in situ) PMID:14681479
- Rev3l: (TS22, RNA in situ) PMID:14681479
- Rfx2: (TS22, RNA in situ) PMID:14681479
- Rfx7: (TS22, RNA in situ) PMID:14681479
- Rhobtb3: (TS23, RNA in situ) PMID:21267068
- Rnaset2a: (TS22, RNA in situ) PMID:14681479
- Rnaset2b: (TS22, RNA in situ) PMID:14681479
- Rnf11: (TS22, RNA in situ) PMID:14681479
- Rnf128 (ring finger protein 128): (TS22, RNA in situ) PMID:14681479
- Rnf149: (TS22, RNA in situ) PMID:14681479
- Ror1: (TS22, RNA in situ) PMID:14681479
- Rora: (TS22, RNA in situ) PMID:14681479
- Rorb: (TS22, RNA in situ) PMID:14681479
- Rpe: (TS22, RNA in situ) PMID:14681479
- Rpl10: (TS15, immunohistochemistry) PMID:10234813
- Rpn1: (TS22, RNA in situ) PMID:14681479
- Rpn2: (TS22, RNA in situ) PMID:14681479
- Rpp14: (TS22, RNA in situ) PMID:14681479
- Rpp25: (TS22, RNA in situ) PMID:14681479
- Rps6ka2: (TS22, RNA in situ) PMID:14681479
- Rrm1 (ribonucleotide reductase M1): (TS22, RNA in situ) PMID:14681479
- Rrm2: (TS22, RNA in situ) PMID:14681479
- Rrm2b: (TS22, RNA in situ) PMID:14681479
- Rsph1: (TS22, RNA in situ) PMID:14681479
- Rtl1: (TS22, RNA in situ) PMID:15716091
- Rtn2: (TS22, RNA in situ) PMID:22988430; (TS22, RNA in situ) PMID:14681479
- Rtn4: (TS22, RNA in situ) PMID:22988430
- Runx1 (runt related transcription factor 1): (TS22, RNA in situ) PMID:14681479
- Runx1t1: (TS22, RNA in situ) PMID:14681479
- Runx2: (TS22, RNA in situ) PMID:14681479
- Runx3: (TS23, RNA in situ) PMID:33649316; (TS20, RNA in situ) PMID:33649316; 2 more
- Rxrg: (TS22, RNA in situ) PMID:14681479
- Ryk: (TS22, RNA in situ) PMID:14681479
- S100a10: (TS28, RNA in situ) PMID:16602821; (TS22, RNA in situ) PMID:14681479
- S100b: (TS22, RNA in situ) PMID:14681479
- Samd3: (TS22, RNA in situ) PMID:14681479
- Sar1a (secretion associated Ras related GTPase 1A): (TS23, RNA in situ) PMID:21267068
- Sars1: (TS22, RNA in situ) PMID:14681479
- Sars2: (TS22, RNA in situ) PMID:14681479
- Sat1: (TS22, RNA in situ) PMID:14681479
- Satb1: (TS22, RNA in situ) PMID:14681479
- Sbk1: (TS22, RNA in situ) PMID:14681479
- Scaf4: (TS22, RNA in situ) PMID:14681479
- Scd1: (TS22, RNA in situ) PMID:14681479
- Scd2 (stearoyl-Coenzyme A desaturase 2): (TS22, RNA in situ) PMID:14681479
- Scg2: (TS22, RNA in situ) PMID:14681479
- Scly: (TS22, RNA in situ) PMID:14681479
- Scmh1: (TS17, RNA in situ) PMID:10653359
- Scrt2: (TS28, RNA in situ) PMID:16602821
- Sdha: (TS22, RNA in situ) PMID:14681479
- Sdhb: (TS22, RNA in situ) PMID:14681479
- Sdhc (succinate dehydrogenase complex, subunit C, integral membrane protein): (TS22, RNA in situ) PMID:14681479
- Sdhd: (TS22, RNA in situ) PMID:14681479
- Sec11a: (TS22, RNA in situ) PMID:14681479
- Sec11c: (TS22, RNA in situ) PMID:14681479
- Sem1 (SEM1, 26S proteasome complex subunit): (TS22, RNA in situ) PMID:14681479
- Sema3a: (TS22, RNA in situ) PMID:14681479
- Sema3c: (TS22, RNA in situ) PMID:14681479
- Sema5a: (TS22, RNA in situ) PMID:14681479
- Sema7a: (TS22, RNA in situ) PMID:14681479
- Sephs2: (TS22, RNA in situ) PMID:14681479
- Septin5: (TS22, RNA in situ) PMID:14681479; (TS21, RNA in situ) PMID:10940632
- Septin7: (TS22, RNA in situ) PMID:14681479
- Serpinb1b: (TS23, RNA in situ) PMID:21267068
- Serpinf1: (TS22, RNA in situ) PMID:14681479
- Sertad4b (SERTA domain containing 4B): (TS22, RNA in situ) PMID:14681479
- Setd1a: (TS22, RNA in situ) PMID:14681479
- Setd5: (TS22, RNA in situ) PMID:14681479
- Setd7: (TS22, RNA in situ) PMID:14681479
- Setdb2: (TS22, RNA in situ) PMID:14681479
- Setmar: (TS22, RNA in situ) PMID:14681479
- Sf3b4: (TS17, RNA in situ) PMID:31900962
- Sfn: (TS22, RNA in situ) PMID:14681479
- Sfrp1: (TS22, RNA in situ) PMID:14681479
- Sfrp2: (TS22, RNA in situ) PMID:14681479
- Sfrp4: (TS22, RNA in situ) PMID:14681479
- Sfrp5: (TS22, RNA in situ) PMID:14681479
- Sgk3: (TS22, RNA in situ) PMID:14681479
- Sgms1: (TS22, RNA in situ) PMID:14681479
- Sgms2: (TS22, RNA in situ) PMID:14681479
- Sgo1 (shugoshin 1): (TS22, RNA in situ) PMID:14681479
- Sgo2a: (TS22, RNA in situ) PMID:14681479
- Sgpl1 (sphingosine phosphate lyase 1): (TS22, RNA in situ) PMID:14681479
- Sh3bgr: (TS22, RNA in situ) PMID:14681479
- Shh: (TS22, RNA in situ) PMID:14681479
- Shroom1: (TS22, RNA in situ) PMID:14681479
- Siae: (TS22, RNA in situ) PMID:14681479
- Siah1b: (TS22, RNA in situ) PMID:14681479
- Sik1: (TS22, RNA in situ) PMID:14681479
- Sim2: (TS22, RNA in situ) PMID:14681479
- Six2: (TS22, RNA in situ) PMID:14681479
- Six3: (TS22, RNA in situ) PMID:14681479
- Six5: (TS22, RNA in situ) PMID:14681479
- Skida1 (SKI/DACH domain containing 1): (TS23, RNA in situ) PMID:21267068
- Skil: (TS14, RNA in situ) PMID:8834472
- Sla (src-like adaptor): (TS22, RNA in situ) PMID:14681479
- Slc12a9 (solute carrier family 12 (potassium/chloride transporters), member 9): (TS22, RNA in situ) PMID:14681479
- Slc13a1: (TS22, RNA in situ) PMID:14681479
- Slc13a2: (TS22, RNA in situ) PMID:14681479
- Slc14a1 (solute carrier family 14 (urea transporter), member 1): (TS22, RNA in situ) PMID:14681479
- Slc14a2: (TS22, RNA in situ) PMID:14681479
- Slc15a2: (TS22, RNA in situ) PMID:14681479
- Slc16a1: (TS22, RNA in situ) PMID:14681479
- Slc16a14: (TS22, RNA in situ) PMID:14681479
- Slc16a6: (TS22, RNA in situ) PMID:14681479
- Slc16a7: (TS22, RNA in situ) PMID:14681479
- Slc17a6: (TS28, RNA in situ) PMID:16602821
- Slc18a2: (TS22, RNA in situ) PMID:14681479
- Slc19a1: (TS22, RNA in situ) PMID:14681479
- Slc1a1: (TS22, RNA in situ) PMID:14681479
- Slc1a5: (TS22, RNA in situ) PMID:14681479
- Slc20a1: (TS22, RNA in situ) PMID:14681479
- Slc22a13: (TS22, RNA in situ) PMID:14681479
- Slc22a15: (TS22, RNA in situ) PMID:14681479
- Slc22a17: (TS22, RNA in situ) PMID:14681479
- Slc22a2: (TS22, RNA in situ) PMID:14681479
- Slc22a8: (TS22, RNA in situ) PMID:14681479
- Slc25a22: (TS22, RNA in situ) PMID:14681479
- Slc25a3: (TS22, RNA in situ) PMID:14681479
- Slc25a33: (TS24, RNA in situ) PMID:15226823
- Slc25a46: (TS22, RNA in situ) PMID:14681479; (TS23, RNA in situ) PMID:21267068
- Slc26a1: (TS22, RNA in situ) PMID:14681479
- Slc26a2: (TS22, RNA in situ) PMID:14681479
- Slc26a7: (TS22, RNA in situ) PMID:14681479
- Slc27a1: (TS22, RNA in situ) PMID:14681479
- Slc27a3: (TS22, RNA in situ) PMID:14681479
- Slc27a4: (TS22, RNA in situ) PMID:14681479
- Slc27a6: (TS22, RNA in situ) PMID:14681479
- Slc2a12: (TS22, RNA in situ) PMID:14681479
- Slc30a1: (TS22, RNA in situ) PMID:14681479
- Slc31a1: (TS22, RNA in situ) PMID:14681479
- Slc32a1: (TS22, RNA in situ) PMID:14681479
- Slc35b4: (TS22, RNA in situ) PMID:14681479
- Slc35c1: (TS22, RNA in situ) PMID:14681479
- Slc35e4: (TS22, RNA in situ) PMID:14681479
- Slc35f2: (TS22, RNA in situ) PMID:14681479
- Slc36a2: (TS22, RNA in situ) PMID:14681479
- Slc37a4 (solute carrier family 37 (glucose-6-phosphate transporter), member 4): (TS22, RNA in situ) PMID:14681479
- Slc38a10: (TS22, RNA in situ) PMID:14681479
- Slc38a7: (TS22, RNA in situ) PMID:14681479
- Slc39a1: (TS22, RNA in situ) PMID:14681479
- Slc39a12: (TS22, RNA in situ) PMID:14681479
- Slc39a14: (TS22, RNA in situ) PMID:14681479
- Slc39a3: (TS22, RNA in situ) PMID:14681479
- Slc39a4: (TS22, RNA in situ) PMID:14681479
- Slc3a1: (TS22, RNA in situ) PMID:14681479
- Slc41a1: (TS22, RNA in situ) PMID:14681479
- Slc41a3 (solute carrier family 41, member 3): (TS22, RNA in situ) PMID:14681479
- Slc45a3: (TS22, RNA in situ) PMID:14681479
- Slc47a1: (TS22, RNA in situ) PMID:14681479
- Slc4a10: (TS22, RNA in situ) PMID:14681479
- Slc4a3 (solute carrier family 4 (anion exchanger), member 3): (TS22, RNA in situ) PMID:14681479
- Slc4a5: (TS22, RNA in situ) PMID:14681479
- Slc4a8: (TS22, RNA in situ) PMID:14681479
- Slc5a3: (TS22, RNA in situ) PMID:14681479
- Slc67a1: (TS22, RNA in situ) PMID:14681479
- Slc6a1: (TS22, RNA in situ) PMID:14681479; (TS24, RNA in situ) PMID:15226823
- Slc6a12: (TS22, RNA in situ) PMID:14681479
- Slc6a13: (TS22, RNA in situ) PMID:14681479
- Slc6a17: (TS22, RNA in situ) PMID:14681479
- Slc6a3: (TS22, RNA in situ) PMID:14681479
- Slc6a4 (solute carrier family 6 (neurotransmitter transporter, serotonin), member 4): (TS22, RNA in situ) PMID:14681479
- Slc6a8 (solute carrier family 6 (neurotransmitter transporter, creatine), member 8): (TS22, RNA in situ) PMID:14681479
- Slc7a4: (TS22, RNA in situ) PMID:14681479
- Slc7a8: (TS22, RNA in situ) PMID:14681479
- Slc8a1: (TS22, RNA in situ) PMID:14681479
- Slc9a1 (solute carrier family 9 (sodium/hydrogen exchanger), member 1): (TS22, RNA in situ) PMID:14681479
- Slc9a8: (TS22, RNA in situ) PMID:14681479
- Slc9a9: (TS22, RNA in situ) PMID:14681479
- Slco1a5: (TS22, RNA in situ) PMID:14681479
- Slco4c1: (TS22, RNA in situ) PMID:14681479
- Slfn3: (TS22, RNA in situ) PMID:14681479
- Slit2 (slit guidance ligand 2): (TS22, RNA in situ) PMID:14681479
- Slk: (TS28, knock-in reporter) PMID:24868594
- Smad1 (SMAD family member 1): (TS22, RNA in situ) PMID:14681479
- Smad3: (TS14, RNA in situ) PMID:11231077
- Smad5: (TS15, RNA in situ) PMID:9076683; (TS20, RNA in situ) PMID:9076683; 1 more
- Smarca4: (TS22, RNA in situ) PMID:14681479
- Smarca5: (TS22, RNA in situ) PMID:14681479
- Smarcb1: (TS15, RNA in situ) PMID:11095756
- Smc1a: (TS22, RNA in situ) PMID:14681479
- Smc2: (TS22, RNA in situ) PMID:14681479
- Smc3: (TS22, RNA in situ) PMID:14681479
- Smc4: (TS22, RNA in situ) PMID:14681479
- Smim11: (TS22, RNA in situ) PMID:14681479
- Smpd1: (TS22, RNA in situ) PMID:14681479
- Smpd2 (sphingomyelin phosphodiesterase 2, neutral): (TS22, RNA in situ) PMID:14681479
- Smpd3: (TS22, RNA in situ) PMID:14681479
- Smpd4: (TS22, RNA in situ) PMID:14681479
- Smpx: (TS22, RNA in situ) PMID:14681479
- Snai1: (TS22, RNA in situ) PMID:14681479
- Snhg8: (TS22, RNA in situ) PMID:14681479
- Snw1: (TS22, RNA in situ) PMID:14681479
- Snx30: (TS22, RNA in situ) PMID:14681479
- Soat1: (TS22, RNA in situ) PMID:14681479
- Sod1: (TS22, RNA in situ) PMID:14681479
- Sod2: (TS22, RNA in situ) PMID:14681479
- Sod3: (TS22, RNA in situ) PMID:14681479
- Son: (TS22, RNA in situ) PMID:14681479
- Sord: (TS22, RNA in situ) PMID:14681479
- Sox1: (TS22, RNA in situ) PMID:14681479
- Sox10: (TS14, knock-in reporter) PMID:11731238
- Sox11: (TS15, RNA in situ) PMID:9337129; (TS22, RNA in situ) PMID:14681479
- Sox13 (SRY (sex determining region Y)-box 13): (TS22, knock-in reporter) PMID:30638933
- Sox2: (TS20, RNA in situ) PMID:16166252; (TS22, RNA in situ) PMID:14681479; 1 more
- Sox3: (TS22, RNA in situ) PMID:14681479
- Sox4: (TS22, RNA in situ) PMID:14681479
- Sox5: (TS22, RNA in situ) PMID:14681479
- Sox6: (TS20, RNA in situ) PMID:16462943
- Sox9: (TS22, RNA in situ) PMID:14681479
- Spag5: (TS22, RNA in situ) PMID:14681479
- Sparcl1: (TS24, RNA in situ) PMID:9199668
- Spast: (TS22, RNA in situ) PMID:14681479
- Spcs1: (TS22, RNA in situ) PMID:14681479
- Spcs2: (TS22, RNA in situ) PMID:14681479
- Spdef: (TS22, RNA in situ) PMID:14681479
- Sphk2: (TS22, RNA in situ) PMID:14681479
- Spi1: (TS22, RNA in situ) PMID:14681479
- Spic: (TS22, RNA in situ) PMID:14681479
- Spr: (TS22, RNA in situ) PMID:14681479
- Sprr1a: (TS22, RNA in situ) PMID:14681479
- Sptlc2 (serine palmitoyltransferase, long chain base subunit 2): (TS22, RNA in situ) PMID:14681479
- Srebf1: (TS22, RNA in situ) PMID:14681479
- Srebf2: (TS24, RNA in situ) PMID:15226823
- Srgap1: (TS28, RNA in situ) PMID:16602821; (TS19, RNA in situ) PMID:16602821
- Srgap3: (TS22, RNA in situ) PMID:14681479
- Srm: (TS22, RNA in situ) PMID:14681479
- Srpk1: (TS22, RNA in situ) PMID:14681479
- Srr: (TS22, RNA in situ) PMID:14681479
- Sst: (TS22, RNA in situ) PMID:14681479
- St3gal1: (TS22, RNA in situ) PMID:14681479
- St3gal3: (TS22, RNA in situ) PMID:14681479
- St3gal4 (ST3 beta-galactoside alpha-2,3-sialyltransferase 4): (TS22, RNA in situ) PMID:14681479
- St3gal5: (TS22, RNA in situ) PMID:14681479
- St6gal1: (TS22, RNA in situ) PMID:14681479
- St6galnac3: (TS22, RNA in situ) PMID:14681479
- St6galnac4: (TS22, RNA in situ) PMID:14681479
- St6galnac5: (TS22, RNA in situ) PMID:14681479
- St8sia1 (ST8 alpha-N-acetyl-neuraminide alpha-2,8-sialyltransferase 1): (TS22, RNA in situ) PMID:14681479
- Stag1: (TS22, RNA in situ) PMID:14681479
- Stag2: (TS22, RNA in situ) PMID:14681479
- Stard3 (StAR related lipid transfer domain containing 3): (TS22, RNA in situ) PMID:14681479
- Stil (Scl/Tal1 interrupting locus): (TS22, RNA in situ) PMID:14681479
- Stk25: (TS22, RNA in situ) PMID:14681479
- Stk26: (TS22, RNA in situ) PMID:14681479
- Stk33 (serine/threonine kinase 33): (TS23, immunohistochemistry) PMID:16176263
- Stk38: (TS22, RNA in situ) PMID:14681479
- Stmn3: (TS22, RNA in situ) PMID:14681479
- Stmn4: (TS22, RNA in situ) PMID:14681479
- Strn4: (TS23, RNA in situ) PMID:21267068
- Sucla2 (succinate-Coenzyme A ligase, ADP-forming, beta subunit): (TS22, RNA in situ) PMID:14681479
- Suclg1: (TS22, RNA in situ) PMID:14681479
- Suclg2: (TS22, RNA in situ) PMID:14681479
- Sulf1: (TS17, RNA in situ) PMID:17116694; (TS15, RNA in situ) PMID:17116694
- Sulf2: (TS17, RNA in situ) PMID:17116694; (TS15, RNA in situ) PMID:17116694
- Sult1a1 (sulfotransferase family 1A, phenol-preferring, member 1): (TS22, RNA in situ) PMID:14681479
- Sult1e1: (TS22, RNA in situ) PMID:14681479
- Sult2b1: (TS22, RNA in situ) PMID:14681479
- Suox: (TS22, RNA in situ) PMID:14681479
- Supt16: (TS22, RNA in situ) PMID:14681479
- Suv39h1: (TS22, RNA in situ) PMID:14681479
- Suv39h2: (TS22, RNA in situ) PMID:14681479
- Sv2a: (TS22, RNA in situ) PMID:14681479
- Sv2b (synaptic vesicle glycoprotein 2b): (TS22, RNA in situ) PMID:14681479
- Sv2c: (TS22, RNA in situ) PMID:14681479
- Svop: (TS22, RNA in situ) PMID:14681479
- Syncrip: (TS22, RNA in situ) PMID:14681479
- Syne1: (TS22, RNA in situ) PMID:14681479
- Syne2: (TS22, RNA in situ) PMID:14681479
- Synj1: (TS22, RNA in situ) PMID:14681479
- Syt1: (TS24, RNA in situ) PMID:15226823; (TS22, RNA in situ) PMID:14681479
- Syt10: (TS22, RNA in situ) PMID:14681479
- Syt11: (TS22, RNA in situ) PMID:14681479
- Syt13: (TS22, RNA in situ) PMID:14681479
- Syt2: (TS22, RNA in situ) PMID:14681479
- Syt3: (TS22, RNA in situ) PMID:14681479
- Syt4: (TS22, RNA in situ) PMID:14681479
- Syt5: (TS22, RNA in situ) PMID:14681479
- Syt6: (TS22, RNA in situ) PMID:14681479
- Syt7: (TS22, RNA in situ) PMID:14681479
- Tab2: (TS22, RNA in situ) PMID:14681479
- Tac1: (TS22, RNA in situ) PMID:14681479
- Tacc1: (TS14, immunohistochemistry) PMID:16496324
- Tacr1: (TS22, RNA in situ) PMID:14681479
- Tacr3 (tachykinin receptor 3): (TS22, RNA in situ) PMID:14681479
- Taf1d: (TS22, RNA in situ) PMID:14681479
- Taf3 (TATA-box binding protein associated factor 3): (TS22, RNA in situ) PMID:14681479
- Taldo1: (TS22, RNA in situ) PMID:14681479
- Tap1: (TS22, RNA in situ) PMID:14681479
- Tars1: (TS22, RNA in situ) PMID:14681479
- Tars3: (TS22, RNA in situ) PMID:14681479
- Tbk1: (TS22, RNA in situ) PMID:14681479
- Tbr1: (TS22, RNA in situ) PMID:14681479
- Tcf12: (TS22, RNA in situ) PMID:14681479
- Tcf4: (TS22, RNA in situ) PMID:14681479
- Tcf7: (TS22, RNA in situ) PMID:14681479
- Tcf7l1: (TS22, RNA in situ) PMID:14681479
- Tcf7l2 (transcription factor 7 like 2, T cell specific, HMG box): (TS22, RNA in situ) PMID:14681479
- Tdh: (TS22, RNA in situ) PMID:14681479
- Tead2: (TS23, RNA in situ) PMID:21267068
- Tecr: (TS22, RNA in situ) PMID:14681479
- Tenm1: (TS22, RNA in situ) PMID:14681479
- Tenm2: (TS22, RNA in situ) PMID:14681479
- Tenm3: (TS22, RNA in situ) PMID:14681479
- Tesk2: (TS22, RNA in situ) PMID:14681479
- Tff1: (TS22, RNA in situ) PMID:14681479
- Tff3: (TS22, RNA in situ) PMID:14681479
- Tgds: (TS22, RNA in situ) PMID:14681479
- Tgfbr1: (TS22, RNA in situ) PMID:14681479
- Tgif2: (TS22, RNA in situ) PMID:14681479
- Tgm2: (TS22, RNA in situ) PMID:14681479
- Tgm3: (TS22, RNA in situ) PMID:14681479
- Tgtp1: (TS22, RNA in situ) PMID:14681479
- Tgtp2: (TS22, RNA in situ) PMID:14681479
- Th: (TS22, RNA in situ) PMID:14681479
- Thra: (TS22, RNA in situ) PMID:14681479
- Thrsp (thyroid hormone responsive): (TS22, RNA in situ) PMID:14681479
- Thsd7a: (TS19, RNA in situ) PMID:16602821
- Thtpa (thiamine triphosphatase): (TS22, RNA in situ) PMID:14681479
- Timeless: (TS15, RNA in situ) PMID:10963667
- Tk1: (TS22, RNA in situ) PMID:14681479
- Tkt: (TS22, RNA in situ) PMID:14681479
- Tle1: (TS22, RNA in situ) PMID:14681479
- Tle2: (TS22, RNA in situ) PMID:14681479
- Tle3: (TS22, RNA in situ) PMID:14681479
- Tle5: (TS22, RNA in situ) PMID:14681479
- Tln1: (TS23, RNA in situ) PMID:21267068
- Tlx1: (TS22, RNA in situ) PMID:14681479
- Tlx2: (TS22, RNA in situ) PMID:14681479
- Tm7sf2: (TS22, RNA in situ) PMID:14681479
- Tm7sf3: (TS22, RNA in situ) PMID:14681479
- Tmeff1: (TS22, RNA in situ) PMID:14681479
- Tmem131l: (TS22, RNA in situ) PMID:14681479
- Tmem176b: (TS22, RNA in situ) PMID:14681479
- Tmem50b: (TS22, RNA in situ) PMID:14681479
- Tmem54: (TS22, RNA in situ) PMID:14681479
- Tmem59l: (TS23, RNA in situ) PMID:21267068
- Tmod3: (TS22, RNA in situ) PMID:14681479
- Tmpo: (TS22, RNA in situ) PMID:14681479
- Tnni3: (TS22, RNA in situ) PMID:14681479
- Tnrc6a: (TS22, RNA in situ) PMID:14681479
- Tomm70a: (TS22, RNA in situ) PMID:14681479
- Top2a: (TS22, RNA in situ) PMID:14681479
- Tox3: (TS22, RNA in situ) PMID:27080130
- Tph2: (TS22, RNA in situ) PMID:14681479
- Tpi1: (TS22, RNA in situ) PMID:14681479
- Tpr: (TS15, immunohistochemistry) PMID:18539113
- Traf4: (TS22, RNA in situ) PMID:14681479
- Trappc10: (TS22, RNA in situ) PMID:14681479
- Treh: (TS22, RNA in situ) PMID:14681479
- Trhr: (TS22, RNA in situ) PMID:14681479
- Trib2: (TS22, RNA in situ) PMID:14681479
- Trim25: (TS22, RNA in situ) PMID:14681479
- Trim9: (TS22, RNA in situ) PMID:14681479
- Trip13: (TS22, RNA in situ) PMID:14681479
- Trit1: (TS22, RNA in situ) PMID:14681479
- Trmt9b: (TS28, RNA in situ) PMID:16602821
- Trp53bp2: (TS22, RNA in situ) PMID:14681479
- Trp53inp1 (transformation related protein 53 inducible nuclear protein 1): (TS22, RNA in situ) PMID:14681479
- Trpm2: (TS22, RNA in situ) PMID:14681479
- Tsc22d1: (TS22, RNA in situ) PMID:14681479
- Tsnax: (TS23, RNA in situ) PMID:21267068
- Tspo: (TS22, RNA in situ) PMID:14681479
- Tst: (TS22, RNA in situ) PMID:14681479
- Ttc3: (TS18, RNA in situ) PMID:10473140; (TS22, RNA in situ) PMID:14681479; 1 more
- Ttl: (TS22, RNA in situ) PMID:14681479
- Ttyh1: (TS22, RNA in situ) PMID:14681479
- Tubb3: (TS18, immunohistochemistry) PMID:12049787; (TS22, immunohistochemistry) PMID:24868594; 3 more
- Tubb4a: (TS22, RNA in situ) PMID:14681479
- Tusc3: (TS22, RNA in situ) PMID:14681479
- Twf1: (TS22, RNA in situ) PMID:14681479
- Twf2 (twinfilin actin binding protein 2): (TS22, RNA in situ) PMID:14681479
- Txndc12: (TS22, RNA in situ) PMID:14681479
- Txnip: (TS22, RNA in situ) PMID:14681479
- Txnrd1: (TS22, RNA in situ) PMID:14681479
- Tyms: (TS22, RNA in situ) PMID:14681479
- Tyrp1: (TS22, RNA in situ) PMID:14681479
- Ube2g2: (TS22, RNA in situ) PMID:14681479
- Ube2k (ubiquitin-conjugating enzyme E2K): (TS22, RNA in situ) PMID:14681479
- Ube3b: (TS22, RNA in situ) PMID:14681479
- Ube3c: (TS22, RNA in situ) PMID:14681479
- Ube4b: (TS22, RNA in situ) PMID:14681479
- Ubr4: (TS22, RNA in situ) PMID:14681479
- Uchl1: (TS17, immunohistochemistry) PMID:14562616; (TS22, RNA in situ) PMID:14681479; 1 more
- Uck1 (uridine-cytidine kinase 1): (TS22, RNA in situ) PMID:14681479
- Uck2: (TS22, RNA in situ) PMID:14681479
- Ucp2: (TS22, RNA in situ) PMID:14681479
- Ugdh: (TS22, RNA in situ) PMID:14681479
- Ugp2: (TS22, RNA in situ) PMID:14681479
- Ugt1a1: (TS22, RNA in situ) PMID:14681479
- Ugt1a10: (TS22, RNA in situ) PMID:14681479
- Ugt1a2: (TS22, RNA in situ) PMID:14681479
- Ugt1a6a: (TS22, RNA in situ) PMID:14681479
- Ugt1a6b (UDP glucuronosyltransferase 1 family, polypeptide A6B): (TS22, RNA in situ) PMID:14681479
- Ugt1a7c: (TS22, RNA in situ) PMID:14681479
- Ugt2a1: (TS22, RNA in situ) PMID:14681479
- Ugt2a2: (TS22, RNA in situ) PMID:14681479
- Ugt2a3: (TS22, RNA in situ) PMID:14681479
- Ugt2b34: (TS22, RNA in situ) PMID:14681479
- Ulk2: (TS22, RNA in situ) PMID:14681479
- Unc45a: (TS23, RNA in situ) PMID:21267068
- Uncx: (TS22, RNA in situ) PMID:14681479
- Uox: (TS22, RNA in situ) PMID:14681479
- Upp1: (TS22, RNA in situ) PMID:14681479
- Uqcr10: (TS22, RNA in situ) PMID:14681479
- Uqcr11: (TS22, RNA in situ) PMID:14681479
- Uqcrb: (TS22, RNA in situ) PMID:14681479
- Uqcrc1: (TS22, RNA in situ) PMID:14681479
- Uqcrc2: (TS22, RNA in situ) PMID:14681479
- Uqcrh (ubiquinol-cytochrome c reductase hinge protein): (TS22, RNA in situ) PMID:14681479
- Uqcrq (ubiquinol-cytochrome c reductase, complex III subunit VII): (TS22, RNA in situ) PMID:14681479
- Urod: (TS22, RNA in situ) PMID:14681479
- Uros: (TS22, RNA in situ) PMID:14681479
- Use1: (TS14, RNA in situ) PMID:16939003
- Usp16: (TS22, RNA in situ) PMID:14681479
- Vamp2: (TS22, RNA in situ) PMID:14681479
- Vangl2: (TS17, RNA in situ) PMID:16487141; (TS16, RNA in situ) PMID:11431695; 4 more
- Vars1: (TS22, RNA in situ) PMID:14681479
- Vax1: (TS22, RNA in situ) PMID:14681479
- Vdac2: (TS22, RNA in situ) PMID:14681479
- Vdr (vitamin D (1,25-dihydroxyvitamin D3) receptor): (TS22, RNA in situ) PMID:14681479
- Vegfb: (TS22, RNA in situ) PMID:8602835
- Vgll3: (TS20, RNA in situ) PMID:19118645; (TS21, RNA in situ) PMID:19118645
- Vim: (TS22, RNA in situ) PMID:14681479
- Vip: (TS22, RNA in situ) PMID:14681479
- Vipr2: (TS22, RNA in situ) PMID:14681479
- Vldlr: (TS22, RNA in situ) PMID:14681479
- Vnn1: (TS22, RNA in situ) PMID:14681479
- Vps26c: (TS22, RNA in situ) PMID:14681479
- Vtn: (TS23, RNA in situ) PMID:7544171; (TS26, RNA in situ) PMID:7544171; 7 more
- Vwc2: (TS24, RNA in situ) PMID:17400546; (TS26, RNA in situ) PMID:17400546
- Wapl: (TS22, RNA in situ) PMID:14681479
- Wars1: (TS22, RNA in situ) PMID:14681479
- Wars2: (TS22, RNA in situ) PMID:14681479
- Wdr6: (TS24, RNA in situ) PMID:15226823
- Wfdc2: (TS19, RNA in situ) PMID:16602821
- Wif1: (TS22, RNA in situ) PMID:14681479
- Wnk1: (TS22, RNA in situ) PMID:14681479; (TS17, immunohistochemistry) PMID:23451271
- Wnt1 (WNT family member 1): (TS22, RNA in situ) PMID:14681479
- Wnt10a: (TS22, RNA in situ) PMID:14681479
- Wnt10b (WNT family member 10B): (TS22, RNA in situ) PMID:14681479
- Wnt11: (TS22, RNA in situ) PMID:14681479
- Wnt2b: (TS22, RNA in situ) PMID:14681479
- Wnt3: (TS20, RNA in situ) PMID:24852367; (TS17, RNA in situ) PMID:24852367; 4 more
- Wnt3a: (TS22, RNA in situ) PMID:14681479
- Wnt4: (TS22, RNA in situ) PMID:14681479
- Wnt5a: (TS22, RNA in situ) PMID:14681479
- Wnt5b: (TS22, RNA in situ) PMID:14681479
- Wnt6: (TS22, RNA in situ) PMID:14681479
- Wnt7a (WNT family member 7A): (TS22, RNA in situ) PMID:14681479
- Wnt7b (WNT family member 7B): (TS20, RNA in situ) PMID:15226823; (TS22, RNA in situ) PMID:14681479
- Wnt8a (WNT family member 8A): (TS22, RNA in situ) PMID:14681479
- Wnt8b: (TS22, RNA in situ) PMID:14681479
- Wnt9a: (TS22, RNA in situ) PMID:14681479
- Wnt9b: (TS22, RNA in situ) PMID:14681479
- Wt1: (TS22, RNA in situ) PMID:14681479
- Xpo1: (TS22, RNA in situ) PMID:14681479
- Xylt2 (xylosyltransferase II): (TS22, RNA in situ) PMID:14681479
- Yars1: (TS22, RNA in situ) PMID:14681479
- Yars2: (TS22, RNA in situ) PMID:14681479
- Ywhae: (TS22, RNA in situ) PMID:14681479; (TS17, RNA in situ) PMID:7750640
- Ywhag (tyrosine 3-monooxygenase/tryptophan 5-monooxygenase activation protein, gamma polypeptide): (TS22, RNA in situ) PMID:14681479
- Ywhah: (TS22, RNA in situ) PMID:14681479
- Zbtb16: (TS22, RNA in situ) PMID:14681479
- Zbtb18: (TS22, RNA in situ) PMID:14681479
- Zbtb20 (zinc finger and BTB domain containing 20): (TS22, RNA in situ) PMID:14681479
- Zeb2: (TS22, RNA in situ) PMID:14681479; (TS17, RNA in situ) PMID:15006694
- Zfand5: (TS22, RNA in situ) PMID:14681479
- Zfp358: (TS22, RNA in situ) PMID:14681479
- Zfp422: (TS23, RNA in situ) PMID:21267068
- Zfp423: (TS22, RNA in situ) PMID:14681479
- Zfp503: (TS22, RNA in situ) PMID:14681479
- Zfp516 (zinc finger protein 516): (TS22, RNA in situ) PMID:14681479
- Zfp558: (TS22, RNA in situ) PMID:14681479
- Zfp655: (TS22, RNA in situ) PMID:14681479
- Zfp788: (TS22, RNA in situ) PMID:14681479
- Zfpm1: (TS22, RNA in situ) PMID:14681479
- Zfpm2 (zinc finger protein, multitype 2): (TS17, RNA in situ) PMID:9927674; (TS15, RNA in situ) PMID:9927674
- Zhx3 (zinc fingers and homeoboxes 3): (TS22, RNA in situ) PMID:14681479
